# maprotiline

Organism: Homo sapiens
Source: DSigDB
Evidence: PubChem bioassay activity

Targets (16):
- AR (androgen receptor): AR Potency (uM) 33.4915 uM
- ATXN2 (ataxin 2): Potency 15.8489 uM; Potency 31.6228 uM
- CHRM1 (cholinergic receptor muscarinic 1)
- CHRM4 (cholinergic receptor muscarinic 4)
- CHRM5 (cholinergic receptor muscarinic 5)
- CYP2D6 (cytochrome P450 family 2 subfamily D member 6 (gene/pseudogene)): Potency 3.9811 uM; Potency 12.5893 uM
- CYP3A4 (cytochrome P450 family 3 subfamily A member 4): Potency 2.5119 uM; Potency 3.1623 uM
- DRD1 (dopamine receptor D1): Potency 2.2387 uM; Potency 11.2202 uM
- DRD3 (dopamine receptor D3)
- MAPT (microtubule associated protein tau)
- MTOR (mechanistic target of rapamycin kinase): Potency 0.5212 uM
- NSD2 (nuclear receptor binding SET domain protein 2)
- PPARG (peroxisome proliferator activated receptor gamma): Potency 13.3322 uM
- TDP1 (tyrosyl-DNA phosphodiesterase 1): Potency 9.4411 uM; Potency 11.8856 uM; Potency 16.3601 uM; Potency 21.136 uM
- TP53 (tumor protein p53): Potency 31.6228 uM
- TSHR (thyroid stimulating hormone receptor): Potency 39.8107 uM
